# PMC4760064 F3

Organism: Homo sapiens
Source: Enrichr library PFOCR Pathways 2023
Set type: genes read from a pathway figure of a published paper
Resource: https://pfocr.wikipathways.org/

Genes (10):
CYCS, IL6, SP1, TF, FOS, DUSP1, TRF, JUN, CCL3, LDLR

Study: PMC4760064
